Organism: Homo sapiens
Source: Enrichr library lncHUB lncRNA Co-Expression
Set type: genes whose expression correlates most with the named gene across public RNA-seq samples
Resource: https://amp.pharm.mssm.edu/lnchub/

Genes (100):
ABCB5 ABL2 ALX1 ANXA5 AP1S2 ATP6V1B2 BBS5 BTN2A2 C10orf90 CA14 CABLES1 CAPN3 CDK2 CEP295NL CHCHD6 CLCN7 CPEB2 CYTH3 EDNRB ENTHD1 EXTL1 FARP2 FBXO7 FMN1 GLMP
GPR137B GPR143 GYPC HPS4 HPS5 IGSF11 IRF4 ITPKB KCNAB2 LZTS1 MC1R MFSD12 MITF MLANA MMP17 MYEF2 MYO10 MYO5A NSG1 OSTM1 P2RX7 PAG1 PARVB PAX3 PHACTR1
PIP4P2 PLOD3 PLXNC1 PMEL POLR3G PPT2 PRDM7 PRKD3 PSEN2 QPCT RANBP10 RENBP RGS20 RHOQ RTTN SDCBP SGCD SH3TC2 SHC4 SLC24A5 SLC45A2 SLC6A15 SNCA SNX8 SOX10
SPO11 ST3GAL4 ST3GAL6 STAM STX7 TBC1D16 TBC1D7 TDRD3 TDRD7 TEKTIP1 TFAP2A TIMP2 TRIM51 TRIM63 TRPM1 TRPV2 TYR TYRP1 UBL3 VAT1 WDFY1 WIPI1 ZFYVE16 ZNF106 ZNF749

Set: LURAP1L-AS1
